# Optic atrophy 2

Organism: Homo sapiens
Source: Enrichr library Rare Diseases GeneRIF Gene Lists
Set type: genes associated with a disease
Resource: https://www.ncbi.nlm.nih.gov/gene/about-generif

Genes (147):
OPA1, POLR3B, RDX, CRB1, RAX, PAX2, WDR19, GFM2, GUCY2D, MIEF2, TOMM70, SALL1, PANK2, NQO1, KIF1A, WDR81, MTRFR, STXBP5L, MT-ND5, TUBA1A, RDH12, TBC1D20, PARL, ZNHIT3, NKX6-2,
RAB18, CYP1B1, SLC30A8, NLRP3, TPPP, TH, CASK, FITM2, MT-ATP6, DKC1, RAB3GAP1, EPHX1, LRAT, SLC52A2, CYP7B1, TWNK, SIX6, ATP1A3, AIPL1, OPTN, CACNA1A, NEFH, HLA-DRB1, PHB2, ENO2,
SLC25A4, PDE6B, DDHD2, AARS2, MIEF1, CYBA, KIF11, LRPAP1, AP1S2, MT-TL1, POLR3A, CEP290, SRD5A3, CDKAL1, CHM, HLA-DRB3, KCNQ1, GBA2, MT-CO3, MFN2, NOS3, GSTM1, HIKESHI, ALMS1, CDKN2B,
POLG, CISD2, YARS2, MTO1, FAS, WDR73, PLA2G6, SLC25A46, AP3B2, GSTT1, DAP3, SOST, CRX, WFS1, TUBB2B, COMT, SNX16, NR2F1, SERAC1, ACO2, MT-TF, PER1, C1QTNF5, RARS2, AQP4,
APP, IBA57, TP53, HHEX, GSTM3, ATP1B1, GJA1, SOD2, ITPA, TIMM8A, MT-ND4, ABCA4, MT-ND6, NRL, MT-ND1, CACNA1F, PLP1, DNM1L, DDR2, CDKN2A, BECN1, NBAS, MFN1, MAG, KIF21A,
OPA3, STAM, SCN2A, NDUFS1, TSFM, TCF20, MOG, OPA4, GSTP1, MECR, PAX6, NGLY1, IGF2BP2, SLC19A2, POLG2, IMPG2, RPE65, FTO, DCAF17, SDHA, ANTXR1, IQCB1
